# PD232960

Organism: Homo sapiens
Source: Probes & Drugs

Targets (12):
- ALDH1A1 (aldehyde dehydrogenase 1 family member A1): biochemical pActivity 4.55
- FFP: biochemical pActivity 4.1
- FTL (ferritin light chain): biochemical pActivity 4.5
- HTT (huntingtin): biochemical pActivity 4.45
- KMT2A (lysine methyltransferase 2A): biochemical pActivity 4.7
- LMNA (lamin A/C): biochemical pActivity 4.65
- MAPK1 (mitogen-activated protein kinase 1): biochemical pActivity 4.6
- MAPT (microtubule associated protein tau): biochemical pActivity 5.35
- MEN1 (menin 1): biochemical pActivity 4.7
- RORC (RAR related orphan receptor C): biochemical pActivity 4.88
- TGR: biochemical pActivity 4.7
- TP53 (tumor protein p53): biochemical pActivity 4.6
